# Ichthyosis-short stature-brachydactyly-microspherophakia syndrome ORPHA:363992

Organism: Homo sapiens
Source: Enrichr library Orphanet Augmented 2021
Set type: genes associated with a disease
Resource: http://www.orphadata.org/

Genes (102):
- A2ML1 (alpha-2-macroglobulin like 1)
- AADACL2 (arylacetamide deacetylase like 2)
- ACER1 (alkaline ceramidase 1)
- ADAD2 (adenosine deaminase domain containing 2)
- ADAMTS17 (ADAM metallopeptidase with thrombospondin type 1 motif 17)
- ANKK1 (ankyrin repeat and kinase domain containing 1)
- ASPRV1 (aspartic peptidase retroviral like 1)
- BCL11B (BCL11 transcription factor B)
- BICDL1 (BICD family like cargo adaptor 1)
- BNIPL (BCL2 interacting protein like)
- BPIFC (BPI fold containing family C)
- CALML3 (calmodulin like 3)
- CALML5 (calmodulin like 5)
- CAPNS2 (calpain small subunit 2)
- CERS3 (ceramide synthase 3)
- CRCT1 (cysteine rich C-terminal 1)
- CRNN (cornulin)
- CWH43 (cell wall biogenesis 43 C-terminal homolog)
- CYP4F22 (cytochrome P450 family 4 subfamily F member 22)
- DENND2C (DENN domain containing 2C)
- DSC1 (desmocollin 1)
- DSG1 (desmoglein 1)
- DSG3 (desmoglein 3)
- DUOX1 (dual oxidase 1)
- DUOXA1 (dual oxidase maturation factor 1)
- EDAR (ectodysplasin A receptor)
- FAM25A (family with sequence similarity 25 member A)
- FAM25BP (family with sequence similarity 25 member B, pseudogene)
- FAT2 (FAT atypical cadherin 2)
- FLG2 (filaggrin 2)
- FOXN1 (forkhead box N1)
- GJB6 (gap junction protein beta 6)
- IVL (involucrin)
- KLK11 (kallikrein related peptidase 11)
- KLK5 (kallikrein related peptidase 5)
- KLK8 (kallikrein related peptidase 8)
- KPLCE (KPRP N-terminal and LCE C-terminal like protein)
- KPRP (keratinocyte proline rich protein)
- KRT1 (keratin 1)
- KRT14 (keratin 14)
- KRT16P6 (keratin 16 pseudogene 6)
- KRT2 (keratin 2)
- KRT31 (keratin 31)
- KRT5 (keratin 5)
- KRT6A (keratin 6A)
- KRT6B (keratin 6B)
- KRT6C (keratin 6C)
- KRT73 (keratin 73)
- KRT74 (keratin 74)
- KRT77 (keratin 77)
- KRT78 (keratin 78)
- KRTDAP (keratinocyte differentiation associated protein)
- LCE1A (late cornified envelope 1A)
- LCE1C (late cornified envelope 1C)
- LCE2B (late cornified envelope 2B)
- LCE2C (late cornified envelope 2C)
- LCE2D (late cornified envelope 2D)
- LCE3D (late cornified envelope 3D)
- LCE3E (late cornified envelope 3E)
- LCE6A (late cornified envelope 6A)
- LGALS7 (galectin 7)
- LGALS7B (galectin 7B)
- LIPK (lipase family member K)
- LORICRIN (loricrin cornified envelope precursor protein)
- LY6D (lymphocyte antigen 6 family member D)
- PGLYRP3 (peptidoglycan recognition protein 3)
- PGLYRP4 (peptidoglycan recognition protein 4)
- PKP1 (plakophilin 1)
- PLA2G2F (phospholipase A2 group IIF)
- PLA2G4E (phospholipase A2 group IVE)
- PLCH2 (phospholipase C eta 2)
- RNASE7 (ribonuclease A family member 7)
- RORA (RAR related orphan receptor A)
- RPTN (repetin)
- S100A7 (S100 calcium binding protein A7)
- S100A7A (S100 calcium binding protein A7A)
- SACK1C (scaffolding CK1 anchoring protein C)
- SDR9C7 (short chain dehydrogenase/reductase family 9C member 7)
- SERPINB12 (serpin family B member 12)
- SERPINB13 (serpin family B member 13)
- SERPINB3 (serpin family B member 3)
- SLC39A2 (solute carrier family 39 member 2)
- SLURP1 (secreted LY6/PLAUR domain containing 1)
- SPRR1A (small proline rich protein 1A)
- SPRR1B (small proline rich protein 1B)
- SPRR2A (small proline rich protein 2A)
- SPRR2B (small proline rich protein 2B)
- SPRR2D (small proline rich protein 2D)
- SPRR2E (small proline rich protein 2E)
- SPRR2G (small proline rich protein 2G)
- SPRR4 (small proline rich protein 4)
- SUSD4 (sushi domain containing 4)
- TGM3 (transglutaminase 3)
- THEM5 (thioesterase superfamily member 5)
- TIAM1 (TIAM Rac1 associated GEF 1)
- TMPRSS11F (transmembrane serine protease 11F)
- TMPRSS13 (transmembrane serine protease 13)
- TP53AIP1 (tumor protein p53 regulated apoptosis inducing protein 1)
- TTC22 (tetratricopeptide repeat domain 22)
- VIPR1 (vasoactive intestinal peptide receptor 1)
- WFDC5 (WAP four-disulfide core domain 5)
- ZNF750 (zinc finger protein 750)
